KIAA0895
Homo sapiens, miEAA, miRTarBase mature

microRNAs (37):
- hsa-miR-527
- hsa-miR-15b-5p
- hsa-miR-5680
- hsa-miR-16-5p
- hsa-miR-518a-5p
- hsa-miR-142-5p
- hsa-miR-4758-5p
- hsa-miR-186-5p
- hsa-miR-4307
- hsa-miR-424-5p
- hsa-miR-1290
- hsa-miR-450b-5p
- hsa-miR-497-5p
- hsa-miR-4745-5p
- hsa-miR-29c-3p
- hsa-miR-6838-5p
- hsa-miR-15a-5p
- hsa-miR-6512-3p
- hsa-miR-5590-3p
- hsa-miR-6790-5p
- hsa-miR-4658
- hsa-miR-195-5p
- hsa-miR-340-5p
- hsa-miR-3133
- hsa-miR-4481
- hsa-miR-876-5p
- hsa-miR-6720-5p
- hsa-miR-1296-3p
- hsa-miR-1246
- hsa-miR-1238-5p
- hsa-miR-3646
- hsa-miR-484
- hsa-miR-338-3p
- hsa-miR-526b-5p
- hsa-miR-3167
- hsa-miR-548aw
- hsa-miR-4530
